Organism: Dictyostelium discoideum
Source: Gene Ontology annotations
Aspect: biological process
Evidence codes: IBA biological aspect of ancestor; IDA direct assay; IEA electronic annotation; IMP mutant phenotype; ISS sequence or structural similarity

Genes annotated directly (14):
- wbp1 (dolichyl-diphosphooligosaccharide-protein glycotransferase): involved in, IEA; IBA
- alg10 (dolichyl-phosphate-glucose alpha-1,2-glucosyltransferase): involved in, ISS; IBA
- dolpp1 (dolichyldiphosphatase 1): acts upstream of or within, ISS | involved in, IBA
- ost1 (dolichyl-diphosphooligosaccharide-protein glycotransferase): involved in, ISS; IBA
- alg9 (dolichyl-phosphate-mannose alpha-1,2-mannosyltransferase): involved in, IDA PMID:26359303; IBA
- alg8 (dolichyl-phosphate-glucose alpha-1,3-glucosyltransferase): acts upstream of or within, ISS | involved in, ISS
- stt3 (dolichyl-diphosphooligosaccharide-protein glycotransferase): acts upstream of or within, ISS
- DDB_G0280145 (glycoside hydrolase family 63 protein): involved in, IBA; IEA
- ost3 (dolichyl-diphosphooligosaccharide-protein glycotransferase): acts upstream of or within, ISS | involved in, IBA
- rft1 (RFT1 family protein): involved in, ISS
- gpt1 (hypothetical protein): acts upstream of or within, IMP PMID:20170636 | involved in, IBA
- ost2 (dolichyl-diphosphooligosaccharide-protein glycotransferase): acts upstream of or within, ISS | involved in, IBA
- ost4 (dolichyl-diphosphooligosaccharide-protein glycotransferase): involved in, ISS
- alg3 (dolichyl-phosphate-mannose alpha-1,3-mannosyltransferase): involved in, IEA

Genes annotated directly: involved in, IBA (9):
alg12 DDB_G0278473 DDB_G0279173 DDB_G0286759 fut8 ggtA pmmA pmmB swp1

Further genes annotated to more specific terms (21):
- alg1 (hypothetical protein)
- alg11 (hypothetical protein)
- alg2 (hypothetical protein)
- alg6 (dolichyl-phosphate-glucose alpha-1,3-glucosyltransferase)
- alg7
- DDB_G0268520 (hypothetical protein)
- DDB_G0268754 (glycoside hydrolase family 47 protein)
- DDB_G0271120 (hypothetical protein)
- DDB_G0284391 (glycoside hydrolase family 47 protein)
- DDB_G0284393 (glycoside hydrolase family 47 protein)
- DDB_G0284395 (glycoside hydrolase family 47 protein)
- DDB_G0284423 (hypothetical protein)
- DDB_G0292918 (glycoside hydrolase family 47 protein)
- dgtA (dolichyl phosphate glucosyltransferase)
- dgtB (dolichol-phosphate-mannose synthase)
- dpm2-1 (dolichyl-phosphate mannosyltransferase 2 regulatory subunit)
- dpm2-2 (dolichyl-phosphate mannosyltransferase 2 regulatory subunit)
- dpm3 (dolichol-phosphate mannosyltransferase subunit 3)
- fut3 (hypothetical protein)
- modA (alpha-glucosidase II)
- ugt1 (hypothetical protein)

GO term: protein N-linked glycosylation
A protein glycosylation process in which a carbohydrate or carbohydrate derivative unit is added to a protein via the N4 atom of an asparagine residue.
Identifier: GO:0006487
Synonyms: protein amino acid N-linked glycosylation
Parent terms: is a glycoprotein biosynthetic process
Child terms with annotated genes: dolichol-linked oligosaccharide biosynthetic process (17); N-glycan processing (9)
